Organism: Homo sapiens
Source: Enrichr library Virus-Host PPI P-HIPSTer 2020
Set type: human proteins that interact, or are predicted to interact, with a virus or viral protein
Resource: http://phipster.org/

Genes (55):
TERF2 YWHAQ PSMB6 CDK2 SUMO2 CTNNB1 EP300 GRB2 RELA SUMO1 NFKB1 FLNA NPM1 VCAM1 MSN YWHAH YWHAZ ITGA4 ATM YWHAE STAT3 HLA-A FN1 LILRB2 YWHAB
THBS1 TARS1 TRIM21 SQSTM1 APP ERBB3 PFAS CSNK2A1 GRK2 SRC TERF1 EZR ARHGEF4 UBD PIK3R1 B2M LILRB1 SFN IGSF8 EGFR YWHAG BRCA1 CD8A BAG3 UBC
AP2A1 KIR3DS1 STAT1 LGALS1 ERBB2

Gene list: Norovirus Hu/Norwalk/10325/2010/VNM capsid protein VP1 (gene: VP1)
